Gene set: allyl alcohol
Species: Homo sapiens
Database: Harmonizome dataset CTD Gene-Chemical Interactions
Description: A propenol in which the C=C bond connects C-2 and C-3. It is has been found in garlic (Allium sativum). (Chemical Entities of Biological Interest Ontology, CHEBI_16605)
Link: http://ctdbase.org/detail.go?type=chem&acc=C006463
Set type: chemical
Association: gene-chemical associations by manual literature curation
Measurement: association by literature curation

Genes (10):
- ABCC1 (ATP binding cassette subfamily C member 1 (ABCC1 blood group))
- ABCC4 (ATP binding cassette subfamily C member 4 (PEL blood group))
- ABCC5 (ATP binding cassette subfamily C member 5)
- SLC10A1 (solute carrier family 10 member 1)
- AFP (alpha fetoprotein)
- ABCC2 (ATP binding cassette subfamily C member 2)
- CYP2E1 (cytochrome P450 family 2 subfamily E member 1)
- GPT (glutamic--pyruvic transaminase)
- RELA (RELA proto-oncogene, NF-kB subunit)
- PRKCD (protein kinase C delta)
